KLK1 (Homo sapiens): relations recorded in curated interaction databases

KLK1 interacts with A2M (BioGRID) [PMID 3643793]; AGPAT5 (BioGRID) [PMID 33961781]; ART5 (BioGRID) [PMID 33961781]; BDNF (BioGRID) [PMID 33961781]; CHRD (BioGRID) [PMID 33961781]; CRLF1 (BioGRID) [PMID 33961781]; DDX19B (BioGRID) [PMID 33961781]; FGFR3 (BioGRID) [PMID 33961781]; FOXRED2 (BioGRID) [PMID 33961781]; HIGD2A (BioGRID) [PMID 33961781]; HSPA5 (BioGRID) [PMID 33961781]; IDUA (BioGRID) [PMID 33961781]; ITIH4 (BioGRID) [PMID 3643793]; KNG1 (BioGRID/HPRD) [PMID 3643793, 9276160]; MTX3 (BioGRID) [PMID 33961781]; NEK4 (BioGRID) [PMID 33961781]; NSUN3 (BioGRID) [PMID 33961781]; OLFM2 (BioGRID) [PMID 33961781]; PCSK6 (BioGRID) [PMID 33961781]; PLAU (BioGRID) [PMID 33961781]; PROC (BioGRID) [PMID 3643793]; PTPMT1 (BioGRID) [PMID 33961781]; PWWP3A (BioGRID) [PMID 33961781]; PXMP2 (BioGRID) [PMID 33961781]; RPS27A (BioGRID) [PMID 33961781].
KLK1 interacts with RUSF1 (BioGRID) [PMID 33961781]; SEMA3B (BioGRID) [PMID 33961781]; SERPINA1 (BioGRID) [PMID 3643793]; SERPINA4 (BioGRID/HPRD) [PMID 10862973, 11016932]; SERPINA5 (HPRD) [PMID 9368023]; SERPINC1 (BioGRID) [PMID 3643793]; SLC16A10 (BioGRID) [PMID 33961781]; SLC25A15 (BioGRID) [PMID 33961781]; SLC25A20 (BioGRID) [PMID 33961781]; SLC25A33 (BioGRID) [PMID 33961781]; SLC25A4 (BioGRID) [PMID 33961781]; STC2 (BioGRID) [PMID 33961781]; SUMF1 (BioGRID) [PMID 33961781]; TAMM41 (BioGRID) [PMID 33961781]; TNFRSF6B (BioGRID) [PMID 33961781]; TRMT2A (BioGRID) [PMID 33961781]; TTF2 (BioGRID) [PMID 33961781]; TUBB8 (BioGRID) [PMID 33961781]; UBA52 (BioGRID) [PMID 33961781]; UBB (BioGRID) [PMID 33961781]; UBC (BioGRID) [PMID 33961781].